autosomal dominant nonsyndromic deafness 66
Drosophila melanogaster, Alliance of Genome Resources disease annotations

An autosomal dominant nonsyndromic deafness that has material basis in mutation in the CD164 gene on chromosome 6q21.

Identifier: DOID:0110587
Synonyms: autosomal dominant deafness 66; autosomal dominant nonsyndromic hearing loss 66; CD164-RELATED CONDITION; DFNA66
Parent terms: is a autosomal dominant nonsyndromic deafness
Evidence codes: IEA electronic annotation

Associated genes (1):
- vsg (visgun): implicated via orthology, IEA based on CD164 (Hsa)
